Organism: Homo sapiens
Source: Enrichr library Rummagene kinases
Set type: gene sets mined from supplementary tables of open-access papers
Resource: https://rummagene.com/

Genes (166):
ALKBH2, ALKBH3, APBB1, APEX1, APEX2, APLF, APTX, ATM, ATR, ATRIP, BLM, BRCA1, BRCA2, BRCC3, CCNH, CDK7, CETN2, CHAF1A, CHEK1, CHEK2, CLK2, DCLRE1A, DCLRE1C, DDB1, DDX11,
DDX11L8, DDX12P, DHX9, DTX3L, DUT, EME1, EME2, ERCC2, ERCC3, ERCC4, ERCC5, ERCC6, ERCC8, EXO1, EYA2, EYA3, EYA4, FAAP20, FAAP24, FAN1, FANCA, FANCB, FANCC, FANCD2, FANCF,
FANCI, FANCL, FANCM, FEN1, FOXM1, GEN1, GTF2H1, GTF2H2, GTF2H2C, GTF2H2C_2, GTF2H3, GTF2H4, GTF2H5, H2AX, HELQ, HLTF, HMGB1, HUS1, LIG1, LIG3, LIG4, MAD2L2, MDC1, MGMT, MLH1,
MLH3, MMS19, MNAT1, MPG, MPLKIP, MRE11, MSH2, MSH6, MUS81, NABP2, NBN, NEIL1, NEIL3, NUDT1, OGG1, PALB2, PARP1, PARP2, PARP3, PARP9, PCNA, PMS1, PMS2, PNKP, POLB,
POLD1, POLE, POLG, POLH, POLI, POLK, POLL, POLM, POLQ, PRKDC, PRPF19, RAD1, RAD17, RAD18, RAD23A, RAD23B, RAD50, RAD51, RAD51C, RAD54B, RAD54L, RAD9A, RBBP8, RDM1, RECQL,
REV1, REV3L, RIF1, RNF168, RNF4, RNF8, RPA1, RPA2, RPA3, RRM2B, SETMAR, SHPRH, SIRT1, SLX1A, SLX1B, SLX4, SMCHD1, SPRTN, TDG, TOPBP1, TP53, TP53BP1, TREX1, TREX2, UBE2A,
UBE2B, UBE2N, UBE2NL, UBE2V2, UIMC1, UNG, UVSSA, WRAP53, WRN, XAB2, XPA, XPC, XRCC1, XRCC2, XRCC5, XRCC6

Gene list: PMC7093111-elife-51217-supp1.xlsx-DDR Genes-Unnamed 7 DDR1
Study: PMC7093111
